enzyme inhibitor activity (GO:0004857)
Mus musculus, miEAA, GO Annotations indirect mature

microRNAs (82):
mmu-let-7b-5p, mmu-miR-101a-3p, mmu-miR-1192, mmu-miR-1194, mmu-miR-1195, mmu-miR-1199-5p, mmu-miR-122-5p, mmu-miR-124-3p, mmu-miR-129-5p, mmu-miR-132-3p, mmu-miR-138-5p, mmu-miR-139-5p, mmu-miR-146a-3p, mmu-miR-146a-5p, mmu-miR-146b-5p, mmu-miR-149-5p, mmu-miR-150-5p, mmu-miR-155-5p, mmu-miR-15a-5p, mmu-miR-17-3p, mmu-miR-17-5p, mmu-miR-181b-5p, mmu-miR-182-5p, mmu-miR-1896, mmu-miR-1943-5p,
mmu-miR-195a-5p, mmu-miR-1966-5p, mmu-miR-199a-3p, mmu-miR-199a-5p, mmu-miR-19b-3p, mmu-miR-200a-3p, mmu-miR-204-5p, mmu-miR-20a-5p, mmu-miR-214-3p, mmu-miR-217-5p, mmu-miR-22-3p, mmu-miR-24-3p, mmu-miR-26a-5p, mmu-miR-298-5p, mmu-miR-29b-1-5p, mmu-miR-29b-3p, mmu-miR-301b-3p, mmu-miR-3077-3p, mmu-miR-3082-5p, mmu-miR-3087-3p, mmu-miR-3089-5p, mmu-miR-3099-3p, mmu-miR-324-3p, mmu-miR-340-5p, mmu-miR-342-5p,
mmu-miR-344d-3p, mmu-miR-344e-3p, mmu-miR-3470b, mmu-miR-3471, mmu-miR-3475-3p, mmu-miR-34a-3p, mmu-miR-34a-5p, mmu-miR-34b-5p, mmu-miR-34c-5p, mmu-miR-363-5p, mmu-miR-380-3p, mmu-miR-384-3p, mmu-miR-410-3p, mmu-miR-466d-5p, mmu-miR-466i-5p, mmu-miR-466k, mmu-miR-466l-5p, mmu-miR-495-3p, mmu-miR-503-5p, mmu-miR-5101, mmu-miR-5114, mmu-miR-5133, mmu-miR-5135, mmu-miR-590-3p, mmu-miR-665-3p,
mmu-miR-706, mmu-miR-709, mmu-miR-759, mmu-miR-7b-5p, mmu-miR-804, mmu-miR-876-5p, mmu-miR-9-5p
